# BMS-345541

Organism: Homo sapiens
Source: Harmonizome dataset DGIdb Drug Targets 2026
Set type: drug
Association: protein-drug associations by data aggregation and curation
Measurement: association by data aggregation

Genes (10):
IKBKB, CHUK, CSNK1D, LIMK1, TAOK1, PRKD2, PRKD3, CDK1, AURKB, CDK2

Link: https://dgidb.org/results?searchType=drug&searchTerms=BMS-345541
